# MP_VITREOUS_BODY_DEPOSITION

Organism: Mus musculus
Source: MSigDB 2026.2.Mm, Mammalian Phenotype Ontology

abnormal accumulation of material in the vitreous body

Members (8):
Pxdn, Large1, Ttr, Tgfb2, Rarb, Stk35, Msx2, Ndp

Exact source: MP:0006200
